Disease: MPI-congenital disorder of glycosylation
Species: Homo sapiens
Database: GenCC gene-disease validity submissions
Identifier: MONDO:0011257

Genes (1):
- MPI (mannose phosphate isomerase): definitive (autosomal recessive, ClinGen) PMID:9525984 PMID:9585601; strong (autosomal recessive, Labcorp Genetics (formerly Invitae)) PMID:19862844; definitive (autosomal recessive, Myriad Women's Health); supportive (autosomal recessive, Orphanet) PMID:20301507; 3 more
